# phosphoacetylglucosamine mutase activity

Organism: Canis lupus familiaris
Source: Gene Ontology annotations
Aspect: molecular function
Evidence codes: IEA electronic annotation

Catalysis of the reaction: N-acetyl-alpha-D-glucosamine 1-phosphate = N-acetyl-D-glucosamine 6-phosphate.

Genes annotated directly (1):
- PGM3 (phosphoglucomutase 3): enables, IEA

Identifier: GO:0004610
Parent terms: is a intramolecular phosphotransferase activity
